Organism: Gallus gallus
Source: Gene Ontology annotations
Aspect: molecular function
Evidence codes: IBA biological aspect of ancestor; IEA electronic annotation; ISS sequence or structural similarity

Genes annotated directly (4):
- GJA8: enables, IBA; IEA; ISS
- GJA10: enables, IBA; IEA
- GJC2: enables, IBA; IEA
- GJA1: enables, IBA; IEA

Genes annotated directly: enables, IBA (12):
- GJA4
- GJB2
- A0A8V0XSJ3
- GJB5
- GJD4
- GJA9
- GJC3
- A0A8V0YZ36
- GJB6
- GJA3
- LOC428702
- LOC107049146

Further genes annotated to more specific terms (2):
GJA5, PANX3

GO term: gap junction channel activity
A wide pore channel activity that enables a direct cytoplasmic connection from one cell to an adjacent cell. The gap junction can pass large solutes as well as electrical signals between cells. Gap junctions consist of two gap junction hemi-channels, or connexons, one contributed by each membrane through which the gap junction passes.
Identifier: GO:0005243
Synonyms: innexin channel activity
Parent terms: is a wide pore channel activity
Child terms with annotated genes: gap junction hemi-channel activity (4); gap junction channel activity involved in cell communication by electrical coupling (4)
